Organism: Mus musculus
Source: Mouse Genome Informatics, Mammalian Phenotype annotations of single-gene genotypes

Genes whose perturbation gives this phenotype (3):
- Ildr1 (immunoglobulin-like domain containing receptor 1): Ildr1<tm1.1Lwa>/Ildr1<tm1.1Lwa> PMID:25819842
- Pou1f1 (POU domain, class 1, transcription factor 1): Pou1f1<dw>/Pou1f1<dw> PMID:19176829
- Slc44a2 (solute carrier family 44, member 2): Slc44a2<tm1.2Tec>/Slc44a2<tm1.2Tec> PMID:26463873

Further genes annotated to more specific terms (7):
m12Anu, Slc12a2, Fgfr3, Pou4f3, Pcdh15, Tub, Atp2b2

Phenotype: abnormal tunnel of Corti morphology
any structrual anomaly of the triangular, fluid-filled space normally found between the inner and outer rows of supporting pillar cells in the organ of Corti
Identifier: MP:0013808
Parent terms: is a abnormal organ of Corti morphology
Child terms with annotated genes: absent tunnel of Corti (8)
